# posterior crista primordium

Organism: Danio rerio
Source: Alliance of Genome Resources curated wild-type expression
Aspect: zebrafish anatomy

Is an otic epithelium that will mature into the posterior crista.

Genes expressed here (15):
- ap1b1 (adaptor related protein complex 1 subunit beta 1): (Hatching:Long-pec, RNA in situ) PMID:23593334
- atf5a (activating transcription factor 5a): (Hatching:Long-pec, RNA in situ) PMID:32663618
- atf5b (activating transcription factor 5b): (Hatching:Long-pec, RNA in situ) PMID:32663618
- atp1b2b (ATPase Na+/K+ transporting subunit beta 2b): (Larval:Protruding-mouth, RNA in situ) PMID:18799547
- bmp2b (bone morphogenetic protein 2b): (Hatching:Long-pec, RNA in situ) PMID:21129728
- bmp4 (bone morphogenetic protein 4): (Hatching:Long-pec, RNA in situ) PMID:10985854; (Hatching:Long-pec, RNA in situ) PMID:24768923
- chsy1 (chondroitin sulfate synthase 1): (Hatching:Long-pec, RNA in situ) PMID:21129728
- dre-mir-182 (microRNA 182): (Hatching:Long-pec, RNA in situ) PMID:20203184
- eya4 (EYA transcriptional coactivator and phosphatase 4): (Larval:Protruding-mouth, RNA in situ) PMID:18799547
- fgf24 (fibroblast growth factor 24): (Hatching:Long-pec, RNA in situ) PMID:19562753
- gfi1aa (growth factor independent 1A transcription repressor a): (Hatching:Long-pec, RNA in situ) PMID:32814237
- gfi1ab (growth factor independent 1A transcription repressor b): (Hatching:Long-pec, RNA in situ) PMID:32814237
- kcng4b (potassium voltage-gated channel modifier subfamily G member 4b): (Hatching:Long-pec, RNA in situ) PMID:38492873
- msx3 (muscle segment homeobox 3): (Larval:Protruding-mouth, RNA in situ) PMID:16510503; (Larval:Protruding-mouth, RNA in situ) PMID:17013878; 5 more
- otog (otogelin): (Hatching:Long-pec, RNA in situ) PMID:25758224

Identifier: ZFA:0000411
Synonyms: posterior crista primordia
Parent terms: is a anatomical entity; is a otic epithelium; part of posterior semicircular canal
